Organism: Macaca mulatta
Source: Gene Ontology annotations
Aspect: biological process
Evidence codes: IEA electronic annotation

Genes annotated directly (1):
- TPH1 (tryptophan hydroxylase 1): involved in, IEA

Further genes annotated to more specific terms (50):
ADAMTS18, ADTRP, ALOX12, ANO6, APOE, APOH, C1QTNF1, CD36, CD9, CPB2, EMILIN2, ENPP4, EPHB2, F11, F12, F2, F2R, F2RL1, F3, FGA, FGB, FGG, FOXA2, HPSE, HRG,
KLKB1, KNG1, MPIG6B, NFE2L2, PDGFA, PDGFB, PDGFRA, PF4, PLAU, PLG, PRKCD, PRKG1, PROC, SERPINC1, SERPINE1, SERPINE2, SERPINF2, SH2B3, ST3GAL4, TFPI, THBD, THBS1, TMX1, VTN, ZC3H13

GO term: regulation of hemostasis
Any process that modulates the frequency, rate or extent of hemostasis.
Identifier: GO:1900046
Parent terms: is a regulation of biological process; is a regulation of body fluid levels
Regulates: regulates hemostasis
Child terms with annotated genes: regulation of blood coagulation (50); negative regulation of hemostasis (34); positive regulation of hemostasis (16)
